EIF4G2 (Homo sapiens): relations recorded in curated interaction databases

EIF4G2 interacts with ACE2 (BioGRID) [PMID 36057605]; ARHGAP24 (BioGRID) [PMID 36168627]; ATG16L1 (BioGRID) [PMID 30196744]; BAG2 (BioGRID) [PMID 33961781]; BCAR1 (IntAct) [PMID 28007913]; BIRC3 (BioGRID) [PMID 30948266]; BRD4 (BioGRID) [PMID 32416067]; C1QTNF9 (IntAct/BioGRID) [PMID 23414517]; C9orf78 (BioGRID) [PMID 35241646]; CAMK2A (BioGRID) [PMID 33961781]; CASP3 (HPRD) [PMID 11175261]; CCNF (BioGRID) [PMID 33729478, 36114006]; CD74 (IntAct/BioGRID) [PMID 30833792]; CDC5L (IntAct) [PMID 20467437]; CDH1 (BioGRID) [PMID 25468996]; CDK9 (BioGRID) [PMID 26209609]; CFTR (IntAct) [PMID 36012204]; CHD3 (BioGRID) [PMID 28977666]; CHD4 (BioGRID) [PMID 28977666]; CIAO1 (IntAct) [PMID 17353931]; CIT (BioGRID) [PMID 31586073]; CREBBP (BioGRID) [PMID 32238831]; CSNK2A1 (BioGRID) [PMID 30855574]; CSNK2A2 (BioGRID) [PMID 35271311]; CYLD (BioGRID) [PMID 31762063].
EIF4G2 interacts with CYP1A1 (IntAct/BioGRID) [PMID 26186194, 28514442, 33961781]; D2HGDH (BioGRID) [PMID 33961781]; DCUN1D1 (IntAct/BioGRID) [PMID 21145461]; DDX3X (BioGRID) [PMID 29395067]; DDX60 (IntAct/BioGRID) [PMID 30833792]; DNAJB6 (BioGRID) [PMID 33961781]; DNAJC8 (BioGRID) [PMID 33957083]; EEF1AKMT3 (BioGRID) [PMID 33961781]; EFTUD2 (BioGRID) [PMID 28515276]; EGFR (BioGRID) [PMID 24797263, 28065597]; EIF2S1 (IntAct) [PMID 16932749]; EIF2S2 (IntAct/HPRD) [PMID 16932749]; EIF3A (BioGRID/HPRD) [PMID 10611228]; EIF3B (BioGRID) [PMID 35271311]; EIF3E (IntAct/BioGRID) [PMID 26496610]; EIF3F (BioGRID) [PMID 19615732]; EIF3H (IntAct) [PMID 19615732]; EIF3J (IntAct) [PMID 16932749]; EIF4A1 (IntAct/DIP/BioGRID/HPRD) [PMID 10611228, 16166382, 16932749, 22939629, 23478064, 28514442 and 3 more]; EIF4A2 (IntAct/BioGRID/HPRD) [PMID 11172724, 17353931, 29395067]; EIF4B (BioGRID) [PMID 22939629]; EIF4E (BioGRID/HPRD) [PMID 10394359, 35831314, 37449412]; EIF4G1 (BioGRID) [PMID 22939629, 35831314]; EIF4G3 (BioGRID) [PMID 22939629]; EIF4H (BioGRID) [PMID 22939629].
EIF4G2 interacts with EIF5 (HPRD) [PMID 11331597]; ESR1 (IntAct/BioGRID) [PMID 31527615]; ESR2 (BioGRID) [PMID 29509190]; FAM24B (BioGRID) [PMID 33961781]; FN1 (BioGRID) [PMID 19738201]; FZR1 (BioGRID) [PMID 33306668]; G3BP1 (BioGRID) [PMID 26777405]; GBF1 (BioGRID) [PMID 31519766]; GGH (BioGRID) [PMID 33961781]; GSTK1 (IntAct) [PMID 17353931]; H4C1 (BioGRID) [PMID 30804502]; H4C11 (BioGRID) [PMID 30804502]; H4C12 (BioGRID) [PMID 30804502]; H4C13 (BioGRID) [PMID 30804502]; H4C14 (BioGRID) [PMID 30804502]; H4C15 (BioGRID) [PMID 30804502]; H4C16 (BioGRID) [PMID 30804502]; H4C2 (BioGRID) [PMID 30804502]; H4C3 (BioGRID) [PMID 30804502]; H4C4 (BioGRID) [PMID 30804502]; H4C5 (BioGRID) [PMID 30804502]; H4C6 (BioGRID) [PMID 30804502]; H4C8 (BioGRID) [PMID 30804502]; H4C9 (BioGRID) [PMID 30804502]; HDAC2 (BioGRID) [PMID 30737378].
EIF4G2 interacts with HSPA1A (BioGRID) [PMID 33961781]; HSPA1B (BioGRID) [PMID 33961781]; HSPA5 (IntAct/BioGRID) [PMID 26496610]; HSPA7 (BioGRID) [PMID 33961781]; HSPA8 (BioGRID) [PMID 27684187, 32687490]; HSPB1 (IntAct/BioGRID) [PMID 25277244]; HTRA4 (IntAct/BioGRID) [PMID 31470122]; ITGA4 (BioGRID) [PMID 22623428]; KIF23 (BioGRID) [PMID 31586073]; KRAS (BioGRID) [PMID 27684187]; LCOR (IntAct) [PMID 35914814]; LMBR1L (BioGRID) [PMID 31073040]; MAD2L1 (BioGRID) [PMID 33961781]; MAGEA1 (IntAct/BioGRID) [PMID 26186194, 28514442, 33961781]; MAGEA6 (IntAct/BioGRID) [PMID 17353931]; MAPRE1 (BioGRID) [PMID 34079125]; MAPT (IntAct) [PMID 26269332, 35063084]; MCM2 (BioGRID) [PMID 25963833]; MDM2 (BioGRID) [PMID 35960313]; METAP2 (BioGRID) [PMID 35271311]; MKNK1 (BioGRID/HPRD) [PMID 9878069]; MOB3C (BioGRID) [PMID 37536630]; MYC (BioGRID) [PMID 29467282]; NAA40 (BioGRID) [PMID 33916271]; NCBP1 (BIND/HPRD) [PMID 15361857].
EIF4G2 interacts with NGEF (IntAct/BioGRID) [PMID 32203420]; NIN (BioGRID) [PMID 28718761]; NPM1 (IntAct/BioGRID) [PMID 26496610]; NTRK1 (BioGRID) [PMID 25921289]; NUP43 (BioGRID) [PMID 26912792]; OAT (BioGRID) [PMID 31536960]; OGT (BioGRID) [PMID 32994395]; OPTN (IntAct) [PMID 20195357]; OXCT1 (BioGRID) [PMID 31536960]; PARP1 (BioGRID) [PMID 35013556]; PCBP1 (BioGRID) [PMID 35102251]; PHLPP1 (BioGRID) [PMID 33397691]; PLEKHA4 (BioGRID) [PMID 31091453]; PML (BioGRID) [PMID 34795231]; PNMA2 (BioGRID) [PMID 33961781]; POLDIP3 (BioGRID) [PMID 22939629]; PRKN (BioGRID) [PMID 35256949, 35509820]; PRNP (BioGRID) [PMID 36543142]; PTBP3 (IntAct) [PMID 22575643]; PTP4A3 (IntAct) [PMID 17353931]; PYCR2 (BioGRID) [PMID 33961781]; QPRT (IntAct/BioGRID) [PMID 26186194, 28514442, 33961781]; RAB7A (BioGRID) [PMID 22939629]; RARA (BioGRID) [PMID 26496610]; RC3H2 (BioGRID) [PMID 30209976].
EIF4G2 interacts with RECQL4 (BioGRID) [PMID 29229926]; RMC1 (IntAct/BioGRID) [PMID 33144569]; RNF126 (BioGRID) [PMID 26508657]; RPA2 (BioGRID) [PMID 21988832]; RPL35A (BioGRID) [PMID 33961781]; RPS20 (BioGRID) [PMID 34079125]; RRP1B (IntAct) [PMID 20926688]; SERBP1 (BioGRID) [PMID 33961781, 34079125]; SKIL (BIND/IntAct/BioGRID/HPRD) [PMID 15231748]; SLIRP (BioGRID) [PMID 22939629]; SMG6 (BioGRID) [PMID 29395067]; SNW1 (IntAct) [PMID 20467437]; STIP1 (BioGRID) [PMID 33239621]; SUMO2 (BioGRID) [PMID 32786267]; TAF1 (BIND) [PMID 12808131]; TANK (IntAct/BioGRID) [PMID 30561431]; TGM1 (BioGRID) [PMID 33961781]; TIPARP (BioGRID) [PMID 35439318]; TJP2 (BioGRID) [PMID 34079125]; TRAF2 (IntAct/BioGRID) [PMID 30561431]; TRIM67 (BioGRID) [PMID 36215168]; TTC3 (IntAct) [PMID 35914814]; UBQLN2 (BioGRID) [PMID 30442662]; UNK (BioGRID) [PMID 25737280]; VCAM1 (IntAct) [PMID 22623428].
EIF4G2 interacts with VCP (BioGRID) [PMID 29540532]; WWP2 (BioGRID) [PMID 31048545]; XIST (BioGRID) [PMID 35960313]; XPO1 (BioGRID) [PMID 26673895]; YTHDF2 (BioGRID) [PMID 29395067]; YTHDF3 (BioGRID) [PMID 29395067]; ZBTB7A (BioGRID) [PMID 28849590]; ZC3HAV1 (BioGRID) [PMID 29395067]; ZRANB1 (BioGRID) [PMID 35944360].